# PMC5541935 F2

Organism: Homo sapiens
Source: Enrichr library PFOCR Pathways 2023
Set type: genes read from a pathway figure of a published paper
Resource: https://pfocr.wikipathways.org/

Genes (14):
- APC (APC regulator of Wnt signaling pathway)
- EGF (epidermal growth factor)
- EGFR (epidermal growth factor receptor)
- FOXQ1 (forkhead box Q1)
- LRP6 (LDL receptor related protein 6)
- MTOR (mechanistic target of rapamycin kinase)
- SMAD2 (SMAD family member 2)
- SMAD3 (SMAD family member 3)
- SMAD4 (SMAD family member 4)
- SRC (SRC proto-oncogene, non-receptor tyrosine kinase)
- TF (transferrin)
- TGFB1 (transforming growth factor beta 1)
- TGFBR1 (transforming growth factor beta receptor 1)
- TRF

Study: PMC5541935
